Vaccinia virus Ankara CP77 host range protein f4
Homo sapiens, Enrichr library Virus-Host PPI P-HIPSTer 2020

Set type: human proteins that interact, or are predicted to interact, with a virus or viral protein
Resource: http://phipster.org/

Genes (306):
A8MQB9, A8MYG8, ABTB1, ABTB2, ABTB3, ACAP1, ACAP2, ACAP3, ACBD6, AGAP1, AGAP11, AGAP2, AGAP3, AGAP4, AGAP5, AGAP7P, ANK1, ANK2, ANK3, ANKAR, ANKDD1A, ANKDD1B, ANKEF1, ANKFN1, ANKFY1,
ANKHD1, ANKIB1, ANKK1, ANKLE1, ANKLE2, ANKMY1, ANKMY2, ANKRA2, ANKRD1, ANKRD10, ANKRD11, ANKRD12, ANKRD13A, ANKRD13B, ANKRD13C, ANKRD16, ANKRD17, ANKRD18A, ANKRD18B, ANKRD19P, ANKRD2, ANKRD20A1, ANKRD20A2P, ANKRD20A3P, ANKRD20A4P,
ANKRD20A5P, ANKRD20A8P, ANKRD22, ANKRD23, ANKRD24, ANKRD26, ANKRD26P1, ANKRD27, ANKRD28, ANKRD29, ANKRD30A, ANKRD30B, ANKRD30BL, ANKRD31, ANKRD33, ANKRD33B, ANKRD34A, ANKRD34B, ANKRD34C, ANKRD35, ANKRD36, ANKRD36B, ANKRD36C, ANKRD37, ANKRD39,
ANKRD40, ANKRD42, ANKRD44, ANKRD46, ANKRD49, ANKRD50, ANKRD52, ANKRD53, ANKRD54, ANKRD55, ANKRD6, ANKRD60, ANKRD61, ANKRD63, ANKRD65, ANKRD66, ANKRD7, ANKRD9, ANKS1A, ANKS1B, ANKS3, ANKS4B, ANKS6, ANKZF1, APP,
ASB1, ASB10, ASB11, ASB12, ASB13, ASB14, ASB15, ASB16, ASB18, ASB2, ASB3, ASB4, ASB5, ASB6, ASB7, ASB8, ASPG, ASZ1, ATM, BAG3, BANK1, BARD1, BCL3, BCOR, BCORL1,
BRCA1, CAMTA1, CAMTA2, CASKIN1, CASKIN2, CASP1, CASP10, CASP14, CASP2, CASP3, CASP4, CASP7, CASP8, CASP9, CDK1, CDK2, CDK4, CDK6, CDKL1, CDKN2A, CDKN2B, CDKN2C, CDKN2D, CLIP3, CLPB,
CSNK1A1, CSNK1E, CTTNBP2, DAPK1, DCLK3, DGKI, DGKZ, DZANK1, EGFR, EHMT1, EHMT2, EP300, ERBB2, ERBB3, ERBB4, ESPN, ESPNL, ESR1, ETS1, ETS2, FANK1, FEM1A, FEM1B, FEM1C, FN1,
GABPB1, GABPB2, GIT2, GPANK1, GRB2, GRK5, GSK3B, HACE1, HECTD1, HSPA4, IBTK, ILK, INVS, KANK1, KANK2, KANK3, KANK4, KIDINS220, LRRK1, LRRK2, MAPK1, MAPK14, MAPK3, MIB1, MIB2,
MPHOSPH8, MSN, MTPN, NFKB1, NFKB2, NFKBIA, NFKBIB, NFKBID, NFKBIE, NFKBIZ, NOTCH1, NOTCH2, NOTCH3, NOTCH4, NRARP, NUDT12, OSBPL1A, OSTF1, PLA2G6, PLK1, POTEA, POTEB, POTEB2, POTEC, POTED,
POTEE, POTEF, POTEG, POTEH, POTEI, POTEJ, POTEM, PPP1R12A, PPP1R12B, PPP1R12C, PPP1R16A, PPP1R16B, PPP1R27, PRICKLE1, PRICKLE2, PRKAA1, PRKACA, PSMD10, PSMD4, Q5SRD3, Q5T2P9, RAD23B, RAI14, RBPJ, RELA,
RFXANK, RIPK4, RNASEL, RPS3, SHANK1, SHANK3, SLF1, SOWAHC, SOWAHD, SQSTM1, SRC, STAT1, STAT3, STK25, SUMO1, SUMO2, TANC1, TANC2, TAP2, TARS1, TEX14, TNKS, TNKS2, TNNI3K, TONSL,
TP53, TRANK1, TRIB3, TRIM28, TRPA1, TRPC1, TRPC4, TRPC5, TRPC6, TRPC7, TRPV6, TUBA1A, TUBA1B, TUBA1C, TUBA3C, TUBA3E, TUBA4A, TUBA8, TUBB, TUBB2A, TUBB2B, TUBB4A, TUBB4B, TUBB6, TUBB8,
UACA, UBC, UBD, USH1G, ZDHHC13, ZDHHC17
